Organism: Homo sapiens
Source: ChEA3 tissue library, pancreas
Content: genes co-expressed with the factor in samples of this tissue

Co-expressed genes (300):
ZNF7, RP11-111M22.2, MRPS17P1, ZNF382, TMEM78, MYCBPAP, OR7D2, MINAR2, CEACAM22P, ZNF713, C2orf92, STMND1, CCDC38, ZNF716, ZNF527, ZC3H8, ZNF665, YWHAQP5, TRNAU1AP, ZNF620, CFAP97D1, ZNF383, FCAR, SEPTIN7P2, RP11-231P20.6,
CTD-2521M24.4, TMEM266, CTC-539A10.7, TCF23, INGX, NANOG, LA16C-431H6.6, ZNF529, LRRC57, ZNF891, RP11-504P24.3, TRMT10B, ASB18, C1orf167, RP11-382D8.5, AC110926.4, WNT9B, RP13-130D24.1, ADIPOQ, ZNF19, SMIM8, TSPAN10, SPRYD4, ARSG, AP006285.1,
AP006285.2, CRX, LRRD1, ABHD1, ZNF283, DAND5, ZNF490, RP11-566K19.12, HYKK, RP11-124D2.7, ZBTB8A, CA6, ZNF556, FBXW10, ZNF829, AC111200.2, MTCO1P25, RP5-961K14.2, AC073065.3, C5orf63, FAM227A, RP11-286N22.8, DFFB, IDO2, ZNF793,
TAS2R4, RNF222, AGXT, ZNF169, TMEM116, PDE6A, LRRC2, RP11-44D5.1, GPR82, DMAC2L, RNF115, AL049794.1, HERC2P5, C8orf44, SIRT5, ZNF791, DLEU1, CYP1A2, SPATA21, FTLP6, ZNF557, SLC19A4P, POU5F2, PPP5D1P, NEK5,
DRC8, ZNF225, TSEN2, SLC26A8, XPNPEP3, IFT38, EFCAB11, RPLP0P2, AP4S1, RP11-229P13.2, RSPH10B, ZNF563, OPHN1, HERC2P8, HOATZ, MORN3, RP11-77H9.1, CTD-2651B20.5, XKR9, CATSPER2, ZNF487, AL353898.1, ZNF814, DNAAF1, ZIK1P1,
CYP46A1, SETD6, ZNF440, ZNF419, POTEH, DUSP28, RP11-270M14.1, TMPRSS11BNL, ZNF101, CLEC3A, AC004076.7, RP11-617J18.1, LRTOMT, ACKR2, NKAP, PCDHA9, ZBTB3, GABPB2, MTND1P10, TMEM52B, ETFBKMT, PMCHL1, NMNAT1, SFXN2, SCAI,
DZANK1, RPL7AP60, RP11-176H8.1, P2RX5-TAX1BP3, C3orf62, TRIM73, SPATA33, ZNF347, ZNF583, STKLD1, NLRP12, IZUMO2, GPALPP1, DOCK8-AS1, YAF2, ATP1B4, ZFP14, USHBP1, AMD1P4, RP11-34P1.1, RPAIN, NPAP1, ZC3H12D, TYW5, USP8,
IGHVII-30-43, HMGB1P39, PCBD2, BNIP3P28, C5AR2, SCAND2P, PLA2G2C, AGO3, ZNF506, ZNF8, NPFFR1, UBE2Q2P1, GYG2P1, SLC7A13, ZNF70, SCIMP, RAD17P2, SLC52A1, RFTN1P1, TAF8, ORC4, RP11-1016B18.1, OLA1P2, TTC16, IL12RB1,
CTC-281F24.3, HYPK, AC010287.1, AF111168.1, FSAF1, RP11-644F5.10, RP11-209M4.1, DTWD1, CRYBB2P1, PCDHGA6, NUBPL, DET1, ZNF567, AC156455.2, INPP5B, RP11-333E13.4, ASPA, GVQW1, NDUFA9, ACTG1P9, FBXW12, PAAF1, BCAS4, OR51E2, LINC03042,
AKR1B10P2, CD300LG, PCDH11Y, KCTD19, RSPH10B2, LRRN4CL, ZNF835, MSANTD1, SDCCAG8, PSMD9, N4BP2L2, PCDHGA8, TRAPPC2, MAGEB10, GTF2IRD2, FBXO24, ZNF544, ATP1A4, GUSBP2, IFT22, ARL17B, NKAPP1, ASZ1, GSG1, PRSS40A,
RP11-266I3.1, TERB2, ZFP82, CYP4F8, RP11-58E21.1, CA5A, CCL16, GPR155, GTF2IP11, SLC36A2, PRR23C, ZNF273, MRNIP, ZNF669, ZNF660, ELMOD3, RP11-290L7.5, ZNF846, PGBD2, CTD-2547L16.3, SPN, SAG, C16orf89, MPV17L, PINLYP,
DUXAP7, LRRC37B, CA5B, LASP1NB, COLEC12, TVP23C, AC005176.2, RPS6P20, FSD2, EFCAB6, ATAD3C, EXD1, CCDC32, NMUR1, POU5F1B, RP11-551L14.4, NPHP1, SLC2A11, TIPE3, DRAXIN, CYP20A1, LRMDA, C17orf75, CLNK, SNTN

Transcription factor: ZNF345 (zinc finger protein 345)
